Organism: Candida parapsilosis CDC317
Source: Gene Ontology annotations
Aspect: molecular function
Evidence codes: IEA electronic annotation

Genes annotated directly (2):
- ARG3: enables, IEA
- URA2 (bifunctional carbamoylphosphate synthetase/aspartate transcarbamylase): enables, IEA

GO term: carboxyl- or carbamoyltransferase activity
Catalysis of the transfer of a carboxyl- or carbamoyl group from one compound (donor) to another (acceptor).
Identifier: GO:0016743
Synonyms: carboxyl- and carbamoyltransferase activity
Parent terms: is a transferase activity, transferring one-carbon groups
